# GGGAGAU

Organism: Mus musculus
Source: miEAA, miRBase Seed family mature

microRNAs (1):
mmu-miR-1941-5p
